Organism: Rattus norvegicus
Source: Gene Ontology annotations
Aspect: molecular function
Evidence codes: IEA electronic annotation; ISO sequence orthology; ISS sequence or structural similarity

Genes annotated directly (3):
- Slc29a1 (solute carrier family 29 member 1): enables, IEA; ISO
- Slc29a2 (solute carrier family 29 member 2): enables, ISS; ISO
- Slc43a3 (solute carrier family 43, member 3): enables, ISO

GO term: adenine transmembrane transporter activity
Enables the transfer of adenine, 6-aminopurine, from one side of a membrane to the other.
Identifier: GO:0015207
Parent terms: is a purine nucleobase transmembrane transporter activity
